Organism: Xenopus laevis
Source: Alliance of Genome Resources disease annotations
Evidence codes: IEA electronic annotation

Associated genes (2):
- edaradd.L (EDAR associated via death domain L homeolog): implicated via orthology, IEA based on EDARADD (Hsa)
- edaradd.S (EDAR associated via death domain S homeolog): implicated via orthology, IEA based on EDARADD (Hsa)

Disease: ectodermal dysplasia 11A
A hypohidrotic ectodermal dysplasia that has material basis in heterozygous mutation in the EDARADD gene on chromosome 1q42-q43.
Identifier: DOID:0111653
Synonyms: ECTD11A; ectodermal dysplasia 11A, hypohidrotic/hair/tooth type, autosomal dominant; HED
Parent terms: is a autosomal dominant disease; is a hypohidrotic ectodermal dysplasia
